Organism: Drosophila melanogaster
Source: FlyEnrichr library GO Biological Process GeneRIF Predicted zscore
Set type: genes predicted for the term from their co-expression with genes already linked to it

Genes (10):
Cul4 emb Pak3 sti Vang pav cnk pds5 Klp61F Ge-1

Set: actin filament network formation (GO:0051639)
